Organism: Macaca mulatta
Source: Gene Ontology annotations
Aspect: biological process
Evidence codes: IEA electronic annotation

Genes annotated directly (1):
- SLC11A2 (solute carrier family 11 member 2): involved in, IEA

GO term: lead ion transport
The directed movement of lead (Pb) ions into, out of or within a cell, or between cells, by means of some agent such as a transporter or pore.
Identifier: GO:0015692
Parent terms: is a metal ion transport
